Curated Gene Ontology annotations of one organism
Evidence codes: ISS sequence or structural similarity

mitochondrial inner membrane (cellular component, GO:0005743)
- MT-ND3 (NADH-ubiquinone oxidoreductase chain 3): located in, ISS

NADH dehydrogenase (ubiquinone) activity (molecular function, GO:0008137)
- MT-ND3: enables, ISS

mitochondrial electron transport, NADH to ubiquinone (biological process, GO:0006120)
- MT-ND3: involved in, ISS

Organism: Reithrodontomys fulvescens
